GO term: oligosaccharide binding
Species: Drosophila melanogaster
Database: Gene Ontology annotations
Description: Binding to an oligosaccharide, a molecule with between two and (about) 20 monosaccharide residues connected by glycosidic linkages.
Identifier: GO:0070492
Parent terms: is a carbohydrate binding
Aspect: molecular function
Evidence codes: IBA biological aspect of ancestor

Genes annotated directly (1):
- CG8460 (uncharacterized protein): enables, IBA
